Disease: glycogen storage disease due to glycogen branching enzyme deficiency
Species: Homo sapiens
Database: GenCC gene-disease validity submissions
Identifier: MONDO:0009292

Genes (1):
- GBE1 (1,4-alpha-glucan branching enzyme 1): definitive (autosomal recessive, Ambry Genetics); definitive (autosomal recessive, ClinGen) PMID:8463281 PMID:8613547; strong (autosomal recessive, Genomics England PanelApp); strong (autosomal recessive, Labcorp Genetics (formerly Invitae)) PMID:9851430 PMID:15452297; 4 more
